Phenotype: decreased cellular S-adenosyl-L-homocysteine level during vegetative growth
Species: Schizosaccharomyces pombe
Database: PomBase single-locus phenotype annotations
Description: A cell phenotype observed in the vegetative growth phase of the life cycle in which the amount of S-adenosyl-L-homocysteine (SAH) measured in a cell is lower than normal.
Identifier: FYPO:0006696
Synonyms: decreased cellular S-adenosylhomocysteine level during vegetative growth; decreased cellular SAH level during vegetative growth; reduced cellular S-adenosyl-L-homocysteine level during vegetative growth
Parent terms: is a decreased level of substance in cell during vegetative growth

Genes whose perturbation gives this phenotype (2):
- cwh43 (glycosylceramide biosynthesis protein): cwh43-G753R (amino_acid_mutation, Not assayed or wild type, Other) PMID:30072439
- sam1 (S-adenosylmethionine synthetase): sam1-1 (amino_acid_mutation, Not assayed or wild type, Substance quantification) PMID:30240645; sam1-3 (amino_acid_mutation, Not assayed or wild type, Substance quantification) PMID:30240645
